Organism: Homo sapiens
Source: DisGeNET, all sources
Class: Neoplastic Process

Score 0.1 to 0.3 (9):
- ADH1B (alcohol dehydrogenase 1B (class I), beta polypeptide)
- HLA-DQB1 (major histocompatibility complex, class II, DQ beta 1)
- LAMC3 (laminin subunit gamma 3)
- GPN1 (GPN-loop GTPase 1)
- CLPTM1L (CLPTM1 like)
- TRIM5 (tripartite motif containing 5)
- FAM227B (family with sequence similarity 227 member B)
- NR2F2-AS1 (NR2F2 antisense RNA 1)
- CDKN2B-AS1 (CDKN2B and CDKN2A antisense cis and trans regulatory RNA 1)

Disease: Malignant neoplasm of other sites within the lip and oral cavity
UMLS: C0153407
